GO term: negative regulation of oxidative phosphorylation
Species: Rattus norvegicus
Database: Gene Ontology annotations
Description: Any process that decreases the frequency, rate or extent of the chemical reactions and pathways resulting in the phosphorylation of ADP to ATP that accompanies the oxidation of a metabolite through the operation of the respiratory chain. Oxidation of compounds establishes a proton gradient across the membrane, providing the energy for ATP synthesis.
Identifier: GO:0090324
Parent terms: is a regulation of oxidative phosphorylation; is a negative regulation of cellular respiration
Regulates: negatively regulates oxidative phosphorylation
Child terms with annotated genes: negative regulation of mitochondrial ATP synthesis coupled electron transport (4)
Aspect: biological process
Evidence codes: IDA direct assay; IEA electronic annotation; ISO sequence orthology; ISS sequence or structural similarity

Genes annotated directly (8):
- Actn3 (actinin alpha 3): involved in, IEA; ISO
- Apoc3 (apolipoprotein C3): involved in, IDA PMID:11177239
- Etfrf1 (electron transfer flavoprotein regulatory factor 1): involved in, IEA; ISO
- Mlxipl (MLX interacting protein-like): involved in, ISO
- Pde2a (phosphodiesterase 2A): involved in, ISO
- Ppif (peptidylprolyl isomerase F): involved in, ISS; ISO
- Rhoa (ras homolog family member A): involved in, ISO
- Tnf (tumor necrosis factor): involved in, IDA PMID:8903396

Further genes annotated to more specific terms (4):
- Coxfa4l2 (cytochrome c oxidase hypoxia associated subunit FA4L2)
- Mir210 (microRNA 210)
- Dnajc15 (DnaJ heat shock protein family (Hsp40) member C15)
- Fmc1 (formation of mitochondrial complex V assembly factor 1)
